Pknox1 (Pbx/knotted 1 homeobox)
Mus musculus, ChIP-Atlas target genes

Method: ChIP-seq peaks within 1 kb of the transcription start site, averaged over public experiments; at most 1,000 genes are listed

Genes ranked by mean peak score (1000):
Flad1, Sharpin, Maf1, Zfp809, Slc39a3, Fbh1, Ankrd16, Rbm27, 6430571L13Rik, Pknox1, Mrtfa, Spryd3, Fkbp14, Nlk, Abhd2, Aars1, Zswim4, Rplp0, Cyp2u1, Tmbim6, Ncoa2, Rab5b, G3bp1, Isoc2b, Ppp3ca,
Epha7, Prdm9, Rpusd3, Gm10033, Foxo1, Diaph3, Srsf6, Dnm2, Sp2, Nr2c2, Chlsn, Ankrd54, Prkaca, Bcl2l1, Smdt1, Mrpl28, Nfatc2ip, Ypel2, Glo1, Rpn2, Mroh8, Drosha, 6030458C11Rik, Gm5165, Sp3,
Marchf3, Lrch4, Trappc11, Rwdd4a, Gas2, Fancf, Fmnl3, Ralgps1, Gm6712, Gm38396, Zfp33b, Acyp1, Eri3, Mon1b, Me2, Slc25a25, Slc25a19, Psmb3, Aktip, Ugp2, Jpt2, Anp32a, Myh10, Mphosph8, Letm2,
Gtpbp1, Actr1a, Spag7, Zfp960, Stt3a, Tdrkh, Amd2, Amd1, Cenpa, Ankhd1, Sesn1, Tom1, Pan2, Zfp97, Abhd8, Kdm4b, Rbx1, Ppia, Plin3, Atp5f1b, Kif1b, Gatad2a, Rab3a, Myh9, AB010352,
Eno1, Gm51425, Pgd, Nfe2l1, Gm10778, Hnrnpc, Rfx1, Ptbp1, Zfp959, Slc46a3, Cntrl, Dcun1d4, Rab11b, Zfp622, Nf2, Rpl36al, Mgat2, Hmgn5, Msantd4, Kdm6a, Bacc1, Pef1, Copg2, Rragc, Tcerg1,
Dazap2, Get4, Pabpn1, Actr2, Bbx, Per2, Zfp120, Kat6b, Fkbp5, Zfp958, Traf2, Atf7, Map3k3, Med30, Slc68a2, Cdr2, Mbip, Gnaz, Fbxo8, Cep44, Top2b, Otulinl, Dnajc27, Osbpl2, Slf2,
Pin1, Spc24, Kmt5c, Ddx39a, Txndc16, Gpr137c, Ap2a1, Lman2, Trim32, Zfp994, Srgap2, Fam72a, Isca1, Kctd9, Fam222b, Cdca2, Rogdi, Rcor1, Macrod2, Meak7, Sp1, Rrbp1, Canx, Snx32, Cand1,
Zc3h6, Hnrnpr, Pms1, Ormdl1, Fkbp8, Katnal2, Ip6k1, Zswim3, Acot8, Tnrc6b, Rnf5, Ankzf1, Maco1, Dpp3, Nxt1, Tom1l2, Drc3, Irs2, Opa3, Zfp119a, Tpcn1, Drc10, Hltf, Ivns1abp, Osbp,
Dctn4, Zfp866, Hbp1, Zfp654, Cggbp1, Elavl1, Zswim1, Prdm11, Stk11, Zfp869, Tars2, Ltn1, Tmem60, Phtf2, Nipal3, Ubxn6, Hdgfl2, Arl4a, Pfkl, Rtraf, Sun2, Cic, Kank3, Gm14325, Trp53bp1,
Zfp961, Gm12258, Hacl1, Btd, Qtgal, Plcl1, Glcci1, Zfp119b, Hspa2, Acap2, Tfb1m, Wbp1, Mgat4a, Cep131, Khsrp, Orc2, Hexim2, H2aj, Cyth2, Sap30l, Mlh1, Epm2aip1, Xpo1, Eif2ak3, Lmtk2,
Zfp971, Dnajb5, Phf5a, Aco2, Poc1a, Zfp433, Gm32687, Phf20, Plag1, Incenp, Gdi2, Uvrag, Mphosph9, Cep152, Mtrfr, Coq7, Fryl, Gpr108, Dcaf7, Prc1, Mthfd1, Cdk2ap2, Zbtb7b, Ift27, Hnrnpl,
Hip1, Pdp2, Tbc1d10b, Mylpf, Zfp687, Ogdh, Ppp1r35, Ppfibp1, Cit, Mcu, Golph3l, Lix1l, Itsn1, Cryzl1, Zfp868, Tnrc18, Rsbn1l, Wfs1, Zfp931, Gm7072, Frmd5, Zcchc14, Rgs9bp, Ankrd27, Evi5l,
Mast4, Ngdn, Rbm15, Ccnl2, Zfp938, Elmo2, Cops3, Cblb, Ppm1b, Zfp932, Efnb2, Pxmp4, Ier5l, Zfp386, Scai, Gm14326, 6430548M08Rik, Samd4b, Gmfg, Mrpl37, Cyb5rl, E4f1, Ppm1k, Trim45, Swsap1,
Zfp873, Prpf40a, Arl6ip6, Atp6ap1, Zfp68, Lrrc56, Hras, Etv5, Mex3c, Cttnbp2nl, Tmem45a, Gm14410, Kansl1, Tent5b, Eif4a1, Ppp2r5a, Fbxo48, Rnf26, Plekhh2, Sfpq, Dusp10, 1700056E22Rik, Mrps17, Zfp691, Ehbp1,
Alg10, Pacsin2, Plcg1, Appl1, Pds5b, Srm, Gbf1, Fancc, Pdia6, Nudcd1, Eny2, Rmi1, Hnrnpk, Nxpe3, Gas2l3, Dcaf15, Pgap2, Nup98, Pfn4, Leprot, Jup, Rccd1, Ercc1, Zfp968, Zfp967,
Zfp966, Zfp143, Tmco6, Amer1, Hnrnpa1, Cbx5, Sfxn3, Pdzd7, Gfpt1, Tomm40l, Apoa2, Erich1, Actr1b, Bcas3, Zmym2, Cnot3, Sephs2, Kat5, Araf, Pde6d, Cops7b, Mterf2, Wbp11, BC049715, Pcnx3,
Map3k11, Zdhhc13, Ptpn13, Zfp1007, Slx4ip, Mkks, Cyb5a, Rab40c, Pwwp2a, Lsm4, Pskh1, Hycc1, Mroh1, Baz1b, Uprt, Pls3, Osbpl3, Cebpg, Zfp963, Zfp930, Eif5, Abhd17b, 1110059E24Rik, Jpt1, Inip,
Zfp281, Slc39a1, Ruvbl2, Gys1, Zfp973, Npc2, Isca2, Faap24, Dnal4, Dynlrb1, Gm14305, Ttbk2, Smarca2, Fmn1, Slc25a42, Hspa5, Tango2, Pitx2, Agpat1, Scamp2, Ptpn18, Kdm4a, Klf5, Anp32e, Sertad2,
Akap8l, Kansl2, Umad1, Rpa3, Gm2004, Lmbr1l, Gm2007, Cnnm2, Ccdc61, Usp22, Laptm4a, Gm45871, Hspa1b, Nufip2, Gm14288, Septin9, 2210418O10Rik, Samtor, Top2a, Ppp6r3, Ankrd11, Gm4724, Gm2026, Gm14434, Gm14430,
Gm14308, Usp20, BC005624, Zfp1009, Cox8a, Mre11a, Ankrd49, Gm32856, Gm14295, Setd5, Cetn4, Bbs12, Tmtc4, Gm6710, Gm14391, Adrm1, Zfp965, Gm14296, Hnrnpa0, AU041133, Sfxn5, Grpel1, Klhl25, D5Ertd579e, Spire1,
Strn3, Traf7, Cops4, Prpf8, Polr1d, Lnx2, Ensa, Sun1, Prkd2, Tcp1, Mrpl18, Rnf20, Nr3c2, Zfp970, Tmem9, Ube2s, Pde4a, Foxk2, Ube2c, Nnt, Actn1, Zmym5, Kat7, Hinfp, Bahcc1,
Dcaf4, Ubtd1, Mms19, Brpf1, Galnt18, Pnn, Tedc1, Tmem160, 2510002D24Rik, Hspa8, Mief2, Asph, Otud5, Tmem218, Zfp788, Glce, Jarid2, Zfp781b, Gm3055, Otub2, Rspry1, Psme3ip1, Nbr1, Brca1, Stip1,
Cdkn1b, Glrx5, Zfp935, Dynll1, Bnip3l, Herpud1, Abca7, Wdcp, Rbm4, Orai3, Mboat2, Got1, Rnf185, Ptma, Zdhhc24, Actn3, Brpf3, Mafa, Arf2, Akr1e1, Rab5c, Pdpk1, Hnrnpab, H2az2, Alkbh5,
Eea1, Med7, Usp5, Cdca3, Zfp934, Pgk1, Otx1, Wdr75, Ssbp2, Chchd2l2, Pnkd, Aamp, Crebrf, Rab8a, Spry1, Hemk2, Mllt1, Camta1, Zfp975, Zfp157, Col5a1, Gm14322, Azin1, Grb2, Nap1l4,
Pax9, Zfp808, Krt13, Cacna1g, Maf, Per3, Mprip, Zdhhc9, Oxr1, Zranb3, R3hdm1, Zfp951, Chpf2, Rnf13, Fam76b, Cep57, Add1, Tepsin, Ndufaf8, Clstn3, Man1a, Tusc2, Pgp, Elac2, Zfp40,
Marchf2, Fdxr, Kbtbd3, Aasdhppt, Zfp939, Gm5141, Pradc1, Cct7, Sdc2, Prcp, Ddias, Nck1, Cish, Dpy19l3, 2010315B03Rik, Id2, Mbnl2, Anapc5, Mecp2, Spcs3, Cetn3, Zfp473, Vrk3, Sort1, Dtx4,
Khdc4, Abcb8, Hapstr1, LTO1, Zfp367, Tpp2, Hdac4, Gramd2b, Stat3, Tle1, Sdhaf1, 2610008E11Rik, BC024063, Slc4a7, Ubp1, Zfp1006, Nova1, Nrxn2, Gls, Oip5, Nusap1, Meis2, Copz1, Gabarapl2, Onecut2,
Chchd5, Cactin, Ypel5, Atp5f1e, Hs3st3b1, Cdk16, Exoc1, Atf2, Spryd7, Ercc6l2, Usf3, Ints3, Gle1, Haus7, Stil, Sh2d3c, Mapk9, Rtn4, Zfp345, Tsen2, Grk6, Ubr3, Tbc1d10a, Zfp36l1, Akap13,
Arhgef1, Hsdl2, Txn2, Rsph4a, Rad51d, Maml1, Kmt5a, Ybx1, Anks3, Dnaaf8, Irf8, Ephb3, Tmed5, Ccdc18, Triqk, Zfyve21, Xrcc3, Rps6ka5, Erlin1, Cbx8, Zfp937, Srsf4, Rhob, Gls2, Miga2,
Tbx18, Nono, Flii, Trappc2l, Galns, Ulk4, Mapre1, Pygb, Smad2, Mef2d, Tmem97, Ssr4, Luc7l2, Idh3g, Gbe1, Gid4, Brsk2, Gm20939, Hsd17b12, Atp6ap2, Creb3l2, AW146154, Zfp442, Epb41, Aip,
Tle4, Pcyox1l, Zfp1001, Zfp810, Ercc2, Zfp1005, Zfp1008, Polr3f, Dzank1, Tmem161a, Specc1, Slc41a1, Hmgn1, Pdzd2, Pigyl, Tubb4b, Crlf3, Egf, Hoxb9, Arhgef9, Ankrd10, Rbl2, Zfp945, Mlycd, Sin3a,
Ss18l2, Ciz1, Srebf2, Rbm39, Mcm7, Ap4m1, Dzip3, Cip2a, Tmx2, Med19, Cd320, Zfp619, Gpr158, Map3k9, Kctd7, Gm36298, Etv1, Eif4g2, Nemp1, Ruvbl1, Ska2, Prr11, Enpp5, Pknox2, Ing1,
Cdc25a, Suv39h1, Tspan15, Zfp160, Pnpo, Zfp91, Nadk2, Lpxn, Tcf3, Ddx24, Zfp101, Fimp1, Brd4, Chmp1b, Hook1, Tspan4, Polr2l, Smpd1, Msh5, Serpine1, Ppp2r5e, Ddx50, Rhot1, Fut8, Rps29,
Rpl18a, Vamp9, Zfp976, U2af1l4, Psenen, 3300002I08Rik, Shc1, Cks1b, Ppp1r3f, Pcx, Oaz1, Mea1, Klhdc3, Pimreg, Zfp995, Ccdc102a, Trib2, Ppp2r1a, Snx25, Zbtb45, Nphp4, Kcnab2, Ipo13, Bbs9, Cdk19,
Foxo3, Tspan33, Eif5a, Lamtor4, Gatad2b, Zfp972, Tcaim, Zbtb18, Trim9, Pclaf, Pms2, Aimp2, Ssbp3, Entpd4b, Entpd4, Nmt1, Abhd11, Vbp1, Rbm46, Wbp1l, Gm21814, Adipor1, Tesk2, Chchd2, Proser3,
Hspb6, Pla2g6, Alkbh7, Tle6, Tprg1l, Ect2, Gm3325, F11r, Meis1, Ano10, Trrap, Chd8, Ncam1, Zfp781a, Vps35, Orc6, Adamts4, Rfx3, Smc4, Ift80, Clcn4, Ap3m2, Chd2, Zfp280c, Disp1,
Sec16a, Ddx20, Pank2, Rpusd1, Chtf18, Rfx2, Ppp1r16a, Gng7, Plaa, Nubp1, Txlna, Ctdspl, Ung, Pbx3, Whamm, Dock9, Cers6, Sufu, Fastkd1, Mbd4, Ift122, Mxd4, Ing3, Golim4, Rab28,
Rrp9, Parp3, Tspyl1, Wasf2, Zfp326, Asmt, Mdc1, Muc1, Zc3h7a, Six2, Wdpcp, Mdh1, Rita1, Ddx54, Asb1, Kri1, Fam76a, Zfp964, Trafd1, Epha4, Slc25a32, Dcaf13, Hnrnpdl, Enoph1, Creb3l3,
Dhx35, Paip2b, Prr13, Psmd8, Lrp10, Suz12, Cgrrf1, Mob3a, Izumo4, Tshz1, Podxl2, Vapb, Setd4, H3c10, H2ac13, Dcaf11, Swi5, Golga2, Cep57l1, Gm46430, Dyrk1a, Ttc23, Sall1, Terf1, Stk38l,
Ddx19a, Rhpn1, Cdk5r2, Vapa, Zfp574, Cenpf, Borcs6, Ufm1, Zbtb3, Prr3, Gnl1, Dtd1, Cachd1, Tbck, Aimp1, Nfyc, Mmd, Gna11, Mink1, Trip4, Pdcd11, Csnk1g1, Atp5mk, Chst2, Pou2f1
